Organism: Mus musculus
Source: Gene Ontology annotations
Aspect: molecular function
Evidence codes: IEA electronic annotation

Genes annotated directly (1):
- Nagpa: enables, IEA

GO term: N-acetylglucosamine-1-phosphodiester alpha-N-acetylglucosaminidase activity
Catalysis of the reaction: glycoprotein N-acetyl-D-glucosaminyl-phospho-D-mannose + H2O = N-acetyl-D-glucosamine + glycoprotein phospho-D-mannose.
Identifier: GO:0003944
Parent terms: is a hexosaminidase activity
